ferredoxin-NAD+ reductase activity
Nakaseomyces glabratus CBS 138, Gene Ontology annotations

Catalysis of the reaction: 2 reduced [2Fe-2S]-[ferredoxin] + NAD+ + H+ = 2 oxidized [2Fe-2S]-[ferredoxin] + NADH.

Identifier: GO:0008860
Synonyms: ferredoxin-NAD reductase activity
Parent terms: is a ferredoxin-[NAD(P)H] reductase activity
Aspect: molecular function
Evidence codes: IEA electronic annotation

Genes annotated directly (1):
- CAGL0A03014g: enables, IEA
